# cerebral cortex regionalization

Organism: Rattus norvegicus
Source: Gene Ontology annotations
Aspect: biological process
Evidence codes: IEA electronic annotation; ISO sequence orthology

The regionalization process that results in the creation of areas within the cerebral cortex that will direct the behavior of cell migration and differentiation as the cortex develops.

Genes annotated directly (4):
- Pax6 (paired box 6): acts upstream of or within, ISO | involved in, ISO
- Eomes (eomesodermin): acts upstream of or within, ISO | involved in, ISO
- Emx1 (empty spiracles homeobox 1): acts upstream of or within, ISO | involved in, IEA
- Emx2 (empty spiracles homeobox 2): acts upstream of or within, ISO | involved in, IEA

Genes annotated directly: acts upstream of or within, ISO (5):
Nr2f1, Tra2b, Dmrta2, Bhlhe22, Adgrg1

Identifier: GO:0021796
Synonyms: cerebral cortex arealization; cerebral cortex pattern biosynthesis; cerebral cortex pattern formation
Parent terms: is a regionalization; part of telencephalon regionalization; part of cerebral cortex development
